adult fruitless pSG-a neuron
Drosophila melanogaster, Alliance of Genome Resources curated wild-type expression

Adult fruitless neuron with its soma in the lateral subesophageal zone (Cachero et al., 2010). It loops through the subesophageal zone and arborizes in the ipsilateral saddle (Cachero et al., 2010). There are approximately six of these cells per hemisphere (Cachero et al., 2010).

Identifier: FBbt:00110513
Synonyms: fru-pSG-a; pSG-a neuron
Parent terms: is a fruitless expressing neuron; is a gnathal ganglion neuron; is a adult CNS neuron

Genes expressed here (1):
- fru (fruitless): (adult stage, in situ reporter) PMID:20832311
